cell part (part 3 of 4)
Homo sapiens, Harmonizome dataset LOCATE Predicted Protein Localization Annotations

Any constituent part of a cell, the basic structural and functional unit of all organisms. (Gene Ontology, GO_0044464)

Link: http://locate.imb.uq.edu.au/searchpages/HumanGO:0044464.shtml
Set type: cellular component
Association: protein-cellular component associations by sequence similarity to localization sequences
Measurement: association by computational motif search

Genes, continued:
DEPDC1, ITIH2, MAP1LC3B, DNASE1, MYPN, CYB5A, BRICD5, CCT5, FAM8A1, HOXA4, LOC643438, DLL3, ABHD6, ALOX5AP, KLF17, CD200, GPR146, MTND5P10, AEBP2, AREL1, IDUA, CDCA7L, MTAP, ADAM15, MRPL16,
LDLRAP1, MTBP, LINC02860, NAV1, BLOC1S2, IL1RAP, LPCAT3, MPST, LTB, GSTM4, CALML3, BOD1, C1orf141, BDH1, CELA3A, FCHO1, EML5, ARMH1, CDKN2C, BMI1, DRICH1, NUSAP1, CCDC169, CFAP97D1, LAMTOR4,
DHX37, GPR149, NDST2, MEPCE, LOC102725016, EGLN2, CD200R1, MTMR10, HLX, C12orf56, BEX3, DPY19L2P1, NEURL1, COMMD1, NEK8, CENPS, H1-10, MYCT1, CCZ1, DPPA2, SHISAL2A, PRORP, CABYR, NUFIP1, AKTIP,
MS4A14, COG5, TOGARAM1, LINC00479, BLTP1, FKBP5, CD79B, NFAT5, AGO4, CEACAM16, GPR37, NPY6RP, CYP4X1, DIO3OS, ADAMTS13, AHCYL2, IFT122, MAP3K7CL, LDC1P, ATG101, CDRT4, GSTO1, FEZ2, L3MBTL4, DAXX,
CDRT15P2, CRISPLD2, NIT1, DDX24, MRPS9, NBPF8, NDUFV1, CMTR2, BIRC3, ALYREF, MAPK8, DRC7, ERV3-1, HNRNPA3P5, GPR32, NMNAT2, DDX39B, ATP11C, GPAM, EMSY, ATP10A, HSF2, CASP4, FAM13C, GPR180,
MRPL33, ADH1B, GAGE13, C1orf21, NEDD4L, IKZF1, NAPRT, GLRA1, HEXD, NR1I3, LARP1BP1, ACTRT1, APPL1, EIF2A, IDH3A, CEP295, CXCR6, MROH1, ANXA8, NAA60, NUB1, CDADC1, ALDH1A1, MYH10, CCDC85C,
WHRN, KIAA0319, EEF1AKMT2, COL4A3, NEK2, BET1, EIF4E, ATAD3C, ADAMTSL1, EIF3H, ME2, IGFALS, GATAD1, C1orf56, KCNC4, CTAG1B, ACACA, FAM227B, NHP2, HMGB1P1, IMMT, LOC442382, AR, AUTS2, COX6B1,
DACH2, CCDC171, CLDN22, AKR7A2, LOC401220, BEST4, LPIN1, MACF1, KIR2DS1, EME1, ARHGAP5-AS1, GFER, SLC12A2-DT, GPR20, IL36B, FAM184B, DDX47, NMT1, TEX55, CHRDL2, IBTK, NUP85, BCL2L15, CUTC, LILRA5,
TEDC2, C8orf34, FBXO21, AKAP1, C8orf44, EHD3, LINC00654, DEPDC5, MBD3, CABIN1, BCL2L11, LMF2, KIF5B, MFF, LOC727799, ARPC1A, DCP2, ATP10D, IARS2P1, CCDC43, CPEB2-DT, CZIB, NUDT10, CNTROB, LRIT3,
LOC642677, ALDH18A1, MAN1C1, HSPA9, EDNRA, BCAS1, GSC, NTMT2, CTAGE1, MIEF2, CNN3, MAP1A, CPPED1, CHRNA4, GOSR2, AKR1B10, BCL2L14, BTN2A2, BEND4, IFIT5, LINC02905, MS4A1, NHLH1, LINC01148, FARSB,
ANKRD60, MAN2B2, CLIC2, CRTC1, CABLES2, ADAP1, NFATC2, CNGB1, KLK7, CCDC154, ARHGAP25, ENKD1, NECAB1, KBTBD3, NOC2L, FAM120C, NUP43, LOC643486, FLRT2, KCTD17, LOC642574, NME2, CICP17, KCNB1, METTL21A,
B4GALT6, GLS, MIXL1, CCR9, MTMR8, GPR27, SLC75A1, FAM90A18, DBN1, MLF2, FIRRE, CCDC30, CCDC83, FAM90A9, CGGBP1, NEUROD4, CNTN2, MYLK, COL4A4, NCK1, MTNR1A, NDUFS4, HOXB5, C19orf38, GALR3,
EXTL2, KLHL22, NDUFA13, CNOT6, GFI1B, NUP107, CHRNA5, MAFG, IL18RAP, LILRA3, GLMP, GRIK1, GPBAR1, CEP290, NDUFA3P3, A4GALT, ABCB11, MS4A3, IRS3P, LINC02817, ABCC3, MAP3K12, ERVMER61-1, BAGE, CSTF2,
MAP3K14, ERICH1, CDK4, NBPF10, LETR1, LINC01235, H2BC10, EEF1E1, FKBP9, NDUFAF7, CEP57, KRABD4, ATCAY, MGAT4D, OLFML2B, FOXJ1, ISM2, CNTN3, CLEC1A, MPHOSPH6, BLOC1S1, FAM27E2, CYP7B1, ACSL6, KCTD7,
KCNJ8, LGI2, KAZN, DIPK2A, DNAJB5, LINC02907, DNMBP, DPF3, MOBP, LRRC59, GRIK3, EPHA6, C12orf57, C20orf144, GLI3, CXorf66, MUC4, EVPL, AHDC1, LINC01060, KCNE1, CHADL, EXT1, MAPK1, MTOR,
CELSR3, MANEAL, INTS9, CCDC149, KLHL10, FGF20, GDAP1L1, CIRBP, MTTP, LMO2, CEP78, ELK4, FAM201A, GHDC, DENND10, NAPA, ILRUN, HOXD1, NAIP, DYRK3, BYSL, AOC1, ISL2, MNX1, DPH3,
CACNB3, DNTTIP2, MRTFB, MDFIC, MAPK9, FXYD7, ITGAL, MIPEPP3, ADGRL2, DCHS1, MTNAP1, GPR68, DUOX2, COL21A1, CREG2, ELFN1, FLJ45872, ARSF, LSM6, KIAA1614, FABP4, IGF2R, C1S, CARD6, ACTR8,
GRID2, ABCB10, EIF2S3, INKA2, GOLGA2, FUT9, EIF4G1, CXCR4, ALOX12, MAGEA8, AP1S2, LOC729316, LINC00471, CLPSL2, CYLD, MPLKIP, KIF7, NSUN4, HPS5, LHFPL3-AS1, LGALS9, BCL7A, H2AC1, NPR3, MYH3,
FABP2, CCDC71, LPIN2, BRD8, LRRC32, SHFL, KISS1R, OAZ2, ADD1, BTF3L4P2, IGF2BP3, NUTM2G, ARHGEF34P, CD151, COL5A1, LOC646970, ISOC1, FBXL2, ADCY6, BRAF, FAM117B, ANKLE1, GMFB, CLDN17, BPESC1,
HSDL2, COLGALT1, DPP10, LOC646588, KIAA1549, CFAP141, CTBP2, D2HGDH, LMTK1, AFG3L1P, C16orf78, CABS1, CDH18, ADGRL4, KLK1, EIF3G, KRT222, MIR7-3HG, LORICRIN, LRRC2, KIF25, BRD7, MZB1, LINC01000, CCDC74A,
OAZ1, NONO, IFTAP, CCNQ, EVX1, ARF4, GAREM2, GEMIN4, FAM168A, CARD11, CD3E, ELL2, BUD13, ADRB3, HSP90AA5P, EVA1A, C22orf39, HRES1, MRPS22, CUL3, DPY19L2P2, LOC400879, INTS5, NECAB3, LRP8,
GPM6B, HMGB4, CREB5, GTF2B, FMN2, GABRA4, CLU, BAZ1A, KCNN1, MC1R, NFKBIB, NDUFB8, NAT8, LYPLA2P1, CARD19, GMEB2, CPLANE1, CNBD1, CDR2, NFASC, MTHFR, TEKTIP1, HS6ST3, CYB5R5, OGFOD1,
CD3D, HMGN1P38, ARMC3, AQP12B, KCTD1, ARMCX5, LINC00664, GNL1, DHX57, CTU2, MED30, FAM241B, NKAPD1, CCDC38, LEPR, GZMH, MEX3D, GPR137, CDK19, INTS3, LGR6, CPEB3, IDS, MRPL34, GALNS,
HOMER1, DGLUCY, BEX5, FAM220BP, LOC645263, GOPC, H2BC15, ACBD7, IFT46, ANKS3, DSCAML1, LOC150519, HMGXB3, GPR37L1, LMNB1, FSCB, HDAC6, NR4A1, COCH, ATG5, MLXIPL, CDS2, LCN9, CAMK1D, HCG4,
DEPDC1B, NUDT17, GPR137C, DCAF10, DDX49, FOXP1, NRAP, TSPOAP1, MAL2, BRINP1, MYL1, HCFC1R1, EED, NDUFA6, CCDC112, ASB2, MYRF, CCNF, GTPBP10, NEUROG2, RTL10, BAZ2B, DYNC1LI2, HOXD10, DNAH6,
DNAJA2, HSPA12A, MATCAP1, CNGA1, ELP1, DNAAF11, LOC643496, ARHGAP18, DBF4, CENATAC, DDX6, NEUROD2, ETS1, KLRC3, LBX1, LINC01548, ESPN, NKRF, NUDC, GNG8, ITGB8, LINC01011, DGUOK, CDR2L, CYREN,
GGCT, ACOT4, CD63, CCT2, NUP160, SLC71A1, AIF1, DCTN5, FAM180B, EFCAB14, AP5S1, CBX8, HOATZ, NTMT1, IGBP1C, MIR4500HG, LLPH, GLI2, ANKRD11, ENTHD1, LOC339529, IQCF3, CHM, EQTN, KMT2E,
ASB14, FXYD1, FBXL20, ATP6V0E1, ALKBH1, CHRNB4, TRIR, IREB2, HRC, MRPL22, MAD2L1, DDI2, ANKRD13C-DT, KLHL2, MCC, GIN1, ATG16L1, B3GALNT2, KCNMA1, C1orf115, CLEC4A, BBS7, ARGFX, LOC286094, ATP6V0A4,
MRPS14, MATN4, MED23, GNPAT, CCDC148, NUTM2B, CENPT, LOC285768, GPR108, LINC00304, ITIH3, COBL, CALHM3, GPR141, ASB1, CRAMP1, GPR31, HP, CCDC86, LRTM3, BLID, CD300LD-AS1, H2BC1, MRPL35, ADGRV1,
IRAK3, MRPL49, CYP3A7, FMC1-LUC7L2, LINC01138, ABCA2, LINC01599, FOXN3, ACAD11, GART, NXT1, CORO1A, ALKBH8, DEFB129, FAM174B, ADH5, XTBD1P1, FANCB, CHMP4B, ATF4, GALNT7, CACNG3, ICMT, CAPS, FBXW10B,
CD8A, CDH15, INSM1, ELOVL4, LINC00305, BLNK, LOC387939, MAGEB18, EIF2D, INSYN2A, GRK5, MLLT1, FZD9, LOC643605, KRT13, EIF4A1, LOC644681, LINC00944, ICA1, NCKIPSD, LOC440910, GTPBP6, CSNK1G2, FAM107A, GSN-AS1,
NCKAP5, FKBP10, MREG, CACTIN-AS1, APBB1IP, LRRC3, EFTUD2, CFAP73, CACNA2D2, ITGA5, CPEB4, CPO, ME2P1, CTU1, KHDC4, FZD6, KLF8, FPR2, C1orf53, CCDC6, NEUROD6, GUCY2D, FCER1G, TOGARAM2, BAIAP2,
FGD3, KLK14, NPM2, BRAP, GLYATL3, LOC255187, LOC645139, ACE, NEFM, GNG5, ITGB4, LOC643675, MYBL2, FUBP1, ANKRD62, ATP9A, IGSF9, FASTKD1, LAMA1, GPM6A, PRMT2IP, CHKA, FCGR2B, ESYT2, NUP188,
EIF1, CLEC1B, LINC01560, CSDE1, HHATL, DDX46, KDM1B, GJD2, CDH17, MOG, CSRNP2, APRT, MAFK, TERB2, GNRH2, KCNA6, DHX8, NEU3, SPMIP11, EMC1, CDK16, GJA10, GOLGA8J, DET1, CCDC181,
ALS2, MANF, ANKRD61, FRG2, EPC2, FOXK2, FYB2, NBPF5P, ANAPC16, CILP2, NEDD1, ACTR1B, CHAC2, LYN, DLX2, FSTL3, ARL10, C4orf17, HARS2, GRIN2A, NTN1, ERGIC2, IFT27, ABCG5, KRTAP10-4,
KIR2DS4, NELFCD, HCG4B, LINC00639, AVPR1A, CUX1, HLA-DRA, FGF5, MSS51, OLFM2, FSTL5, LOC401357, EBNA1BP2, H2AX, GALNT10, GPBP1L1, IL3RA, CATIP, NCAPD2, CLTB, DRC9, FAM199X, ETV3L, LDAH, MAP4,
GBF1, FERMT3, CCR6, DRD4, LOC439994, GLDC, GPC1, NPDC1, ACY3, NDFIP2, ADGB, EML3, FAM47A, CLK1, B3GNT5, KTN1, KIR3DL3, CX3CR1, ARHGAP27, EOMES, NTAN1, RELCH, EP400, AASDH, NPR1,
ARL6IP1P2, FTO, NEB, NPEPPS, LOC388282, KSR2, HAND1, ITGAV, CEP68, NAGA, CAPS2, LIN9, HTN3, ARFRP1, MFGE8, NUDCD2, GIMAP5, C2CD4A, IPCEF1, DPP8, KIRREL3, BAK1, ARIH1, CDR1, BEND7,
FKBP6, MSX2, CRYBG1, KDM4A, HEBP1, LOC401410, KLHDC10, ADAT1, LOC390937, BRD2, AQP4, HTATIP2, ATG4C, EYA4, LOC644504, DNASE2, CHIT1, LAT2, GLTP, FSCN2, ECD, COL23A1, ADIPOR1P1, NGDN, ACOD1,
LOC646071, GLOD4, H2BC18, A1CF, FABP12, AP5B1, GRHPR, NT5C1B-RDH14, GRM6, NUDT19, EPAS1, CD1A, MYEF2, LMLN, NKAIN4, CYB5B, ERGIC1, MKRN1, CNIH2, CRYBB3, ETNK1, IZUMO2, LSM14A, KRTAP23-1, ABCD4,
PGCKA1, HMG20A, LOC642776, HEY1, CACNA1I, NBPF4, KRABD3, GTF2E1, HMGA2, LTN1, KLF15, LGALS9C, DIPK1C, CFAP53, CD58, MPP4, ADCK2, FCGR1A, ESRRG, GMPR2, ETFDH, NOS2, BEND6, CSHL1, SPMIP3,
CCDC178, LINC03040, FCHSD1, GABRE, FAM181A, FH, DGCR6, LINC01144, GALM, ELMOD3, EFCAB12, MAD1L1, PRDM10-DT, MBOAT4, CYB5R4, HRH2, ASAP3, H1-3, ASH2L, DIP2B, KLHL30-AS1, FZD5, NACAD, KCMF1, ARV1,
AGAP3, IER5, COMMD9, GRM5, LOC642355, FDCSP, HSPE1, NEDD9, APOLD1, MSRB2, MIR17HG, GGT8P, NADK, KRT75, GAS2L2, EPHB1, BIVM, DCAF4L2, LOC644249, F2RL2, DGCR2, ARL6IP6, ATP2B1, KCNJ9, HES4,
ARHGAP9, POLR1G, GTSCR1, COLEC11, MALL, BEND5, LINC00326, NPIPB3, CAPRIN1, CSNK2A1, ATP6V1A, METTL1, ARMC5, MALT1, KPNB1, AKR1E2, ATAD2B, APBA1, NEUROG1, DPP9, ABHD1, GOLGA8N, LOC729305, FBXO31, CDKN2B,
ANKRD26, FEZ1, IGSF10, KIF20A, CPVL, ACTR10, NXF2, KPNA5, ERP29, KLHL42, LMO4, NAV3, AZI2, MAS1, CXorf38, GEMIN8, HOXD9, NKG7, CHMP4C, NOD2, ARRDC1, MRPL38, NKAP, LHX2, CD36,
HERC1, IRF6, MYORG, ARMCX1, FAXC, CHD2, BAG6, HMBS, FANCM, GTF2IRD1, BBOF1, LOC200726, LOC441241, CNTNAP1, TENT5B, COX18, AGRN, CDS1, ATG12, FBXO25, NAP1L1, LINC02903, LOC648149, MTARC1, HECA,
EMC9, GUF1, LRRC71, FAM90A25P, ACTN4, CBX3, NSDHL, KIAA0586, KCNMB2, ARMH4, FOXP2, NGRN, CCDC14, AKR1B15, IGSF8, CEP112, CASC16, CENPBD1P, NYAP2, LINC00485, DBNDD2, CFHR1, CD1C, KYAT1, CORO1B,
CCKAR, MAN1B1, NFKBIZ, CRKL, KDM6A, CALB1, BCKDHA, FOXD2, CIZ1, GNAQ, MCM4, CHRNB3, ASPG, MMAB, NRXN3, COPE, ELP2, LCN10, KLC1, CRACDL, ITGB1BP1, DENND4A, KANK4, AARS1, KLHDC1,
CD274, ADRA1D, LOC343052, CHPF2, ALPK1, CARHSP1, MRGPRG, LOC199882, GPR18, ABL1, HTR1E, C19orf33, NUDT8, NTSR1, TAFA4, CRX, EYA1, ETV2, OGT, ANKRD6, MCPH1, HMGB3P27, ABHD5, ATXN2, HINT3,
ALPK2, FYN, FERMT2, MED24, NIBAN1, NOTCH1, STMP1, LOC391771, CLEC6A, COX7B, EXOSC8, LIN54, DUSP3, GNPNAT1, BAZ1B, DEDD2, CNKSR3, CEACAM7, ARID5A, PABIR1, TRAPPC14, HARBI1, CTLA4, MAPRE2, MORF4L2,
DIAPH2, MTSS1, ASAP1, C9orf57, CTNNBIP1, FAM170A, MYOCD, CSF1, MAP1LC3BP1, C1D, ASAP1-IT1, CYP4A11, FKBP15, EME2, MOCS3, GADD45GIP1, MED21, LINC02145, LDHB, KCTD5, FTHL17, CDYL2, BTBD6, C6orf47, MGST2,
MRPL32, HMX1, ACSBG1, GNB2, MYO5B, OCSTAMP, LMBR1, CEACAM20, NOP2, DMPK, FLJ32790, HHIPL2, EFL1, EPB41L4B, HECTD1, DICER1, ADGRL3, COMMD2, FAM41C, CYP27B1, MORN3, EEF1G, HSFX2, CCT6B, IKBKG,
FAM78A, NANP, MSR1, MRPL12, ERICH6, GOT2, NRXN2, MYOG, CHKB, GIPC2, BLM, MFN1, AP1G2, CCNC, HIPK4, KANSL1L, LGI4, DOCK4, GAPT, KNDC1, CCDC50, TMEM268, CSTL1, CNGA4, MAFA,
KCNQ3, LOC342541, FBXL6, AFF3, ARL14EPL, GRIA1, MMRN2, FOXRED2, LOC644852, COQ10A, LCN1P2, ENGASE, RTL8B, DGCR6L, ARG2, CEP89, ARHGAP8, FBRSL1, B3GALT5-AS1, BIN1, LRBA, LOC124685, CYP2C19, ARHGEF2, HTR6,
KCND3, NFATC4, FLJ36840, NBPF15, CUEDC2, KLHL30, COG6, IFT81, FCAR, MCM2, GABARAPL1, C2orf76, CHST12, KRI1, DDX52, NDUFS5, HEPN1, ATP13A2, GRAMD1B, GPR75-ASB3, CTC1, NDUFB5, MARK3, CCNB1IP1, IL27RA,
LOC131055, HNRNPA1L2, NOTCH4, LOC285697, DCTN2, DCANP1, MTERF3, FCGR3B, DES, CAMTA2, FXYD4, MPTX1, GPR61, MROH6, GGA3, IL16, MLST8, KLF3, LINC00474, SLC49A4, FRMD1, NTM, AIM2, ATRN, BCO1,
ALKBH7, CXADRP1, IGDCC3, AFTPH, LRRC8A, CDIPT, CLXN, LOC646179, MAPRE1, FNIP1, GPATCH2, KLK15, MYT1L, NCAM2, ANXA11, FEZF1, C22orf46P, CNNM2, ALDH3A1, HCAR3, LRTM2, MBOAT7, CD34, MIB2, HCN2,
ACSBG2, CCDC172, DLX1, GOLGA6L10, GUCA1A, MBOAT2, HYAL1, DELEC1, CD24, KCNIP4, LRRC7, NT5M, IL20RB, SLX9P1, GPR42, H1-6, ALG10B, KRT73, MKS1, CXCR1, HMGN2P7, BTK, MZT2B, ACTN1, BTBD1,
EPHA3, AIFM1, METTL17, COL9A2, LOC643554, MRPL17, ADPGK, LIN52, NR1H2, CCNL1, DLX5, PRECSIT, CIDEA, IL10RA, LRRC37B, FAM167B, EXPH5, DTNB, MEOX2, GPR55, FFAR4, MAPK8IP2, KLHL33, MYB, CLN8,
KLF4, NBPF7P, INF2, CEP164, JMJD8, FASTKD3, INCA1, OBSCN, CDC42EP4, LOC388553, DTX2, SNORC, FAM180A, HMGXB4, ISYNA1, HARS1, NXPH1, MINAR2, HACD3, NPSR1, GREB1, MRPL15, CFAP74, MID1, KITLG,
MPV17L, IL18R1, FAH, DUSP6, E4F1, BRPF3, FXYD5, APIP, GPR17, CD302, NDRG2, HELZ2, EPHA2, LDHAL6A, FFAR1, CAMKK1, FLJ20712, NR2F1, LCTL, COQ9, FADS1, LRRC25, IL11RA, KDM1A, NDC80,
MAZ, BFSP1, GTF2IRD2, ASB6, GVINP1, C2orf15, CREB3, HOXA2, BRK1, ANKRD54, CDHR5, LACTB, CCNDBP1, PIERCE1, LOC149351, CAB39L, IRAK2, RESF1, ANKRD13B, TERB1, MRPL51, INSL6, ID2B, DHRS3, DNASE1L2,
LOC401317, NBPF1, CASP9, FAR1, GEMIN7, MAP2K2, ASF1A, KRT126P, CLEC11A, FAM9B, ARHGAP30, FLJ41170, NWD1, ARHGEF18, HNRNPA1, CHST14, EFCC1, LAMA2, GCKR, FANCG, ADRA1A, CHCHD7, MAK16, KRAS, CDH5,
KLK4, KIAA0930, CBY3, ATP5MC1, HMGN1P21, CSNK2B, FRMD6, FABP5P9, COL6A6, CCDC88C, ACER2, IDI2, STUM, JAK1, CYB561D1, HMMR, B3GAT3, KLHL32, CYP2B6, COL6A2, DND1, NPY4R, FBXO41, ATP1B4, BHLHE23,
MYO19, C1R, MZT1, NCOR1P1, FRMD4A, HTR1B, CPEB1, MIIP, ATP2C2, ARVCF, LILRA1, EXOG, CLCN7, COMMD3-BMI1, NFATC1, CRY2, MRPL37, KCNJ1, MYCBPAP, AGXT2, C8ORF60, MOB3A, COX11, NACC2, LRRC18,
ERAP1, AJM1, HNRNPLL, CECR2, MBIP, CLN6, EZH1, MME, ATP6V0C, LRCH2, KCNAB2, GGN, EPB41, LINC00997, MRPL57, MDFI, CHI3L1, NLRP13, FGD1, GPRC5C, EFEMP1, MGC15885, C11orf21, CCDC85A, KDM6B,
C16orf54, DRD1, LOC644656, DTX3L, EIF2AK3, C1orf74, LOC646050, NXPH2, NPR2, LOC653160, LOC388572, ALDH1A3, CPSF3, BTNL3, IGSF23, C7orf33, FAM177A1, MAS1L, IL19, LOC402715, MAMLD1, ARX, HHLA1, ATP6V1D, GINS2,
H2BC12L, DCUN1D2, DNAJC25-GNG10, MED28, HOXB2, CTAGE3P, DAGLB, MGME1, KIRREL2, KCNMB4, DTD1, GAS6-AS1, CC2D2B, CDH6, LUC7L3, ATP5MF, CHL1, MATCAP2, FBXL21P, CUL4A, FAM162A, MAP3K8, FBXO6, ATP6V1G2, DGKG,
GALNT18, DBP, CWF19L2, NANOS2, SAXO6, CEP19, HNRNPA1P60, KLF9, FARS2, ADSS1, ANKIB1, GRM3, ACOT9, ACE2, GARIN6, MKRN4P, ATP6V1E2, CEACAM8, CALHM5, LOC63930, DNAJB2, CCM2, LOC339902, MIR646HG, JOSD1,
ALG8, ARIH2, MCRIP2, AS3MT, NBR1, CDC26, ABLIM2, MUTYH, DRAP1, INPP4B, HAS2, EDC4, MCMDC2, NDST4, LOC442293, C8orf82, CIART, C19orf47, LMAN1L, COL3A1, AK4P3, LPCAT4, MRFAP1L1, NCAPH2, ANLN,
BSN, EPOP, CLDN15, LRRCC1, CFAP92, CAMLG, METAP1, CRIP3, LRTM1, CYP1A2, GDPGP1, NXNL2, BATF, NDUFS3, GOLGA2P11, KIF18B, COL18A1, HCP5, LINC00324, CFAP299, LINC00527, MED16, CRMA, MAP1S, CHST6,
LHFPL2, NOS1AP, NAA15, DVL3, ATP5MGL, LSM4, MRPL50, HIC1, DUOXA1, METTL4, FAM81A, MSMO1, IFI44, RUSF1, HERPUD2, KANK1, LURAP1L, KRTCAP2, ARHGAP35, LOC100653049, FMR1, CCDC25, NUDT22, ZSWIM9, LINC00520,
EXO1, NAT1, LOC442064, ASRGL1, TEX44, MIF4GD, LOC440895, B4GALT1, LATS2, MKKS, BHMT2, CCDC69, LOC388210, IFT25, LHCGR, CDH9, AIP, NCEH1, ALKBH3, GATA1, HNRNPA3P3, CBL, KIAA0825, LMAN1, HIVEP3,
EIF3M, INTS7, SPEM2, ART3, CABP1, LOC102725035, LOC390877, ATOH7, CCDC59, HTN1, GALNT3, FAM3D, HAPSTR1, FKBPL, DENND2D, BRS3, KRT18P36, CEP41, AP2B1, ACKR2, DAZ2, MMP24, NPIPA2, ALG1, CLNK,
EIF4EBP2, CCNYL3, NRL, MDC1, GYG2, DPY19L1, CTSA, GPR78, SHLD1, MN1, COX16, IPO9, COPG2, CD53, NUP35, COX5B, MED11, LYST, ESF1, GTF2IP3, ERBIN, CEMP1, LOC643576, LSM11, GPIHBP1,
CD82, LIX1L, FAXDC2, HTR1A, IRGM, LOC645645, NCAPG2, NXPE1, CRNN, ARF6, ACAA1, KIF1B, CAMK4, DUSP14, CYTH2, MKNK1, CHRNA9, GRIK2, AMACR, IRF2, NOL9, DNAH12, BTRC, DNM1P34, MPIG6B,
HEMGN, GOT1, B4GALT3, DPYS, LTBP3, BAGE3, LOC653653, CDCA3, NIPAL4, ADAMTS7, CELF4, MROH5, AMER1, LRRC74B, ANKRD35, DDX53, CCDC28B, MSANTD3-TMEFF1, LINC02210, DACT2, CDH4, AGPAT1, CFAP61, MEIOC, HRCT1,
MAPK8IP3, NFKB2, MRPL13, MLX, LINC00898, RIPOR3, CXorf58, LILRB4, LOC400927, COL6A4P2, GRHL1, FAM43A, ATP6V1G1, GLIS1, CACNG5, SPMIP4, AFF4, LAIR1, AKT1, DOC2B, LDHC, HTR3C, CMSS1, MPEG1, E2F4,
LOC399815, FOXR2, KDM4B, FLOT1, CYSLTR1, CREBBP, ASB17, JAG1, EOGT, BLMH, GPHN, CCDC159, HLA-J, PRXL2C, GATA3-AS1, GOLGA2P9, LRFN5, BCL2L13, ARHGAP12, KCTD4, GPR171, ACTR3B, MSLN, NPAS3, DNAH17,
CAV1, LIMS1, ABCC8, MORF4, AVL9, GREB1L, AKAP12, EEF1B2P5, GFRAL, IER3, ITGA2B, KCNK6, DUOX1, DEPP1, KLHL6, EVI5L, C8orf76, LIG4, FHAD1, KCNV2, ING5, DOT1L, GPD2, CLCA1, FBL,
COL4A6, MSH3, COLEC12, LOC93432, NSMCE3, ITPR2, CTDSP2, EP300, FOSL2, LARGE2, ATP13A5, EML2, NDUFB6, WASHC3, ACER3, HINFP, CCDC40, CBX5, ITPR1, HGSNAT, C3orf49, NPW, NDST1, IQCC, HLA-DRB1,
ENTPD1, DCTN1, KCNH8, CALCOCO2, MAP1LC3B2, LONP1, EXD3, CLEC4D, BACC1, DPYSL4, EPHA1, DRC1, NLK, C11orf87, EMB, NFE2L3, EML4, IFI30, CNOT4, GAD2, MAMSTR, H1-2, ING2, DDX41, DHDDS,
CLEC10A, CCDC63, EIF5, BOK, NYAP1, GPR148, FSCN1, CA11, EXOC3, LINC00693, ATP5PO, ISCA1P1, AP3B1, CCDC57, LY6G5C, JADE1, ADAM17, DUX4L6, EMP2, MED12, LOC648761, LOC442465, KRT84, EFHD1, EHBP1L1,
MIA2, CCDC88A, MAFB, C9orf40, ITGA10, CPT1A, GASK1A, GJA8, HOXD3, CAMK2D, INSIG2, MRPL36, HAO2, MTG1, H2BC9, HLA-G, BAALC, DUSP29, KNTC1, HTRA3, DNAJC11, JHY, L1CAM, KRT6A, HMX2,
NDUFV3, LOC389906, HYCC1, KIAA0319L, INSIG1, FBXO45, ICAM2, GPSM1, DAOA, MIR1-1HG, ADGRE2, ARPC4, EPS15, GCC1, ARL5C, FOXJ3, CHORDC1, GALE, C6orf52, LCN6, GPR25, GINM1, CPN1, ABLIM1, CFAP20DC,
DNAH7, HEXIM2, TENT5A, BANK1, ENTPD7, DPPA4, CYP2C18, GABRR3, GJA4, EXOC3L1, FAM3B, AKAP6, ARAF, GLYAT, CD247, CACNA1S, ATP1A4, LINC02911, KHNYN, HLA-DRB5, NAT16, ABHD16B, UTP4, FITM2, FAM110C,
IGF1R, CCDC33, ATP8A2, GMPS, EFNB3, LOC646745, MMUT, C11orf68, ELOVL5, C19orf18, LRRC17, CYRIA, CAPRIN2, LPAR5, GABRA5, AVPI1, LYSMD3, FXYD6-FXYD2, C16orf86, MED14, NAB1, GPR15, CACNA1A, GINS3, DHFRP1,
MIMS2, CERS5, PLPPR4, DAZL, NPTN, CSNK1E, H2AB1, CT45A1, GUCY1B1, KCNK4, LOC645877, MEX3A, ARHGAP21, MCFD2, C10orf62, HCFC1, ABR, KIAA1217, NUP155, LTF, MOB3C, ACCS, LARP7, GALNT15, LINC00312,
CARNMT1, DDX50, CDK10, GSK3B, ASPN, NCF1C, HMGCLL1, LRFN2, CD1D, MSL3B, CCDC93, AMPD3, CD24P4, LOC646484, KANSL1, LOC441155, IQCF1, INSM2, DZIP3, EFCAB13, FCRLB, AP1AR, CSNK1G3, C7orf57, JAM2,
GLP2R, DUSP5P1, BARX2, ALPL, DYM, MFSD6L, LOC642335, CAPZA2, NPHP1, CIAO3, GLYR1, GTSF1L, GALNTL5, MDGA1, HNF1A-AS1, DCTN3, GRAMD2A, B3GALT2, AKAP5, DDX11, CLDN7, CCDC42, APOO, C1orf54, FDXR,
GRIP2, ATP5IF1, GOLGA3, MADD, ERH, HHAT, DR1, GLCE, MDH1B, AGBL4, ALLC, IMPG1, COG8, KIR2DL2, HIRA, NPAT, AMD1, CRYM, LOC643862, CTSW, LINC00924, NAA10, EPGN, CPSF2, BCKDHB,
CALN1, FAM66E, ITGA1, CDV3, IFI44L, CNOT11, CLDN24, NPRL2, DOCK3, ARB2A, SLC60A2, CENPP, CYP4Z1, ISG20, ASCC1, DNAJC5G, COL5A1-AS1, METRNL, GRXCR2, IFFO1, FERD3L, MEST, CDH19, FOXN4, MYT1,
FAM50A, CHIAP2, NCBP3, EHD4, C20orf202, CDKN2A, GUSBP4, NPFFR2, BAIAP2L2, UQCC6, CATSPER3, C3orf38, HSPB8, CCSER2, LOC283914, EFNA4, MGAT4B, LINC01002, LINGO4, AGO1, OLFM1, ATG4B, ACTL10, LARP6, MRPL1,
CUL2, HSPA6, IFI27, ODF4, NDP, ACTL7A, H2AC12, MGC39545, MLXIP, LOC645529, GEN1, CCNP, CFAP144, FAM151A, LINC02870, MARCHF11, COL11A1, AGAP1, COL2A1, MPV17, NUTM2D, CES1, SACK1D, GIGYF2, ENPP1,
TAFA2, NLRC4, GRM8, ATP6AP1L, ZNG1B, MAX, ACVR1B, BTBD7, DOCK5, SLC60A1, NEK9, AHR, GTF3A, ANKRD18B, MTCH2, ESPL1, NT5E, NPBWR1, FBXW4, KIF3A, DTHD1, OLFM4, LOC154872, BCAS3, ASMTL-AS1,
NXPH3, WASHC2A, ARHGAP40, CUL9, DHX38, CKLF, ACTR3BP3, LAMP2, GOLGA7, FUT2, CMTM7, ELP3, LOC644383, ALG2, CCNL2, CAPN2, CTSE, NKX2-6, GBP6, ANO7, LOC647859, MAGEA4, ABHD15, GPHA2, CPXM1,
ACSS3, CIT, HYAL3, GALNT11, IMPDH1, MRPS33, CETN3, LOC649330, GPAT2, MAP3K6, DDX23, ASB8, CCT8P1, ERN1, CBS, ACAD10, CEP126, CCDC167, CLOCK, BARHL1, FLYWCH2, CCND3, ABCC13, CHRAC1, LINC01521,
CNST, CAPN15, HEATR5A, KRT23, MFSD8, DSTYK, MANBA, JPH2, ARMCX2, ASB13, CFAP70, CHSY1, ACTB, CEP43, FOCAD, GOLGA5, ABCA4, FKBP2, MINDY3, AFAP1L1, CLEC7A, SLC71A3P, FBXW8, METTL15, GTF2H2B,
RIMOC1, FAM186B, LINC01104, GCA, DCAF4L1, CDCA2, FBXO7, CDON, LOC645177, H4C7, CENPM, BUB1B, MARVELD2, CSN1S1, C22orf42, FRMD4B, FAM90A13, RETREG2, NEURL3, DHRS2, NR5A1, NUMBL, ADAT2, OAS2, MAGEA5P,
HOXD12, LOC645354, IL2RG, FCN1, C2, LMNA, IGFBP1, ABHD17AP3, ZNG1A, HMGCL, AGAP4, LINC02908, AKR1C3, DNAAF5, TSBP1, MROH8, ELF3, GALK1, GK, AGBL3, NAAA, HYKK, CAMKMT, DOCK2, GSTT1,
MLLT6, CTSF, BIRC5, MRGBP, LINC01116, CYP3A4, ELOVL6, CCDC24, AKAP4, DENND2C, NEO1, FABP6, COX20, LOC442060, C9orf43, C12orf42, CACNG7, LOC648999, ERICH2, ISM1, NOVA1, KPTN, BTBD10, CLPP, MAPT,
BCO2, PAXX, B4GALNT3, ICE1, IGSF11, MRPS25, HERC5, C1QTNF5, ANKRD20A8P, LINC02872, CPSF4L, CETN1, AADACL2, CGAS, CASZ1, GP5, MSL3, ERP44, RETREG1, SPATA31H1, CLCN1, GAMT, CPLX4, DUX1, KIAA1328,
HAUS8, C2orf72, MAP3K4, CAMK2A, ACIN1, FLJ43681, MED13L, CNTFR, LOC440386, MESD, AP4E1, DRD5P1, ODC1, CYP20A1, KDR, FANCD2, ATAD3B, FBXO4, HOGA1, DHX40, DENND1B, FNDC9, CRYAA, APOL1, KIF21A,
NUDT11, ALDH3A2, KRR1, MIB1, CMTM6, MYL11, ABCB4, FBXL15, AHSG, MGAT5B, CRHR2, COX8A, LPP, IDH3B, BNC1, HASPIN, ALOX15, HMGB3P22, DEFB110, CHAMP1, MYLIP, ACKR3, CKMT1A, C1QTNF12, ARAP3,
BTLA, ISL1, ANK3, HS6ST1, MVB12A, NDUFB9, CRIPT, COX7B2, IL23R, GFAP, MROH2B, HMGN1, UTP25, CDIP1, AEN, ERC1, CHAC1, CSF2RB, NDUFB3, KCTD18, LIAT1, METTL2B, JRKL, CC2D1B, ELF5,
IPPK, NLRP11, MAL, CNPPD1, CEP120, FBXW5, ERG28, GABRB3, HEY2, LINC01122, AQP11, CTNNAL1, LINC00938, ARHGAP32, GPRIN3, BTD, NAGLU, ADAMTS2, EEF1A1P12, GCSAM, CHEK1, IFNAR2, ATL3, HLA-DQA2, CCDC121,
FBXO27, MTPAP, CARD17P, ATP6V1C2, OGFRP1, CA12, MYPOP, MAP4K5, IER5L, ETS2, NDUFAF3, DHX33, CLCA2, CCT3, LOC642929, EPHX4, ASCL4, BBS9, HYAL4, GK3, ECSCR, CLDN4, N4BP2L2, CA5BP1, MAP3K2,
HAUS6P1, GLT8D1, MTURN, FOXF2, CLDN19, AKR1C4, ANKRD22, AGAP2, LARP1B, FETUB, FHIP2B, CLTC, ODAPH, ACTN2, DNTTIP1, NEK1, EGLN3, ATP5F1C, EIF3IP1, CNIH4, LOC340268, IRF2BPL, MRTO4, NIPA2, CHCHD3,
ACSS2, OGN, ADARB2-AS1, ARSG, KCNE3, LACC1, GPX7, FNDC7, GNAL, LOC645086, LOC101930072, CFAP43, SLF2, NBEAL2, CD22, ABO, H2AC11, MIPOL1, MEIG1, NR3C1, ARL2BPP3, CCDC70, KRT24, ATG2A, BTBD9
